cellular macromolecule metabolic process (part 2 of 2)
Homo sapiens, Harmonizome dataset GO Biological Process Annotations 2015

The chemical reactions and pathways involving macromolecules, any molecule of high relative molecular mass, the structure of which essentially comprises the multiple repetition of units derived, actually or conceptually, from molecules of low relative molecular mass, as carried out by individual cells. (Gene Ontology, GO_0044260)

Link: http://amigo.geneontology.org/amigo/term/GO:0044260
Set type: biological process

Genes, continued:
NUS1, NUSAP1, NYNRIN, OAS2, OBSCN, OGA, OGFOD1, OGG1, OGT, OLIG1, OLIG2, OLIG3, OMA1, ONECUT1, ONECUT2, ONECUT3, OOEP, OPN1SW, OPN3, OPN4, OPN5, ORC1, ORC2, ORC3, ORC4,
ORC5, ORC6, OS9, OSGEP, OSGEPL1, OSM, OSR1, OSTC, OTP, OTUB1, OTUB2, OTUD1, OTUD3, OTUD4, OTUD5, OTUD6A, OTUD7A, OTUD7B, OTULIN, OVOL1, OVOL2, OVOL3, OXSR1, P2RX7, P3H1,
P3H2, P3H3, P4HA1, P4HA2, P4HA3, P4HB, PA2G4, PABPC1, PABPC1L, PABPC3, PABPC4, PABPN1, PADI1, PADI2, PADI3, PADI4, PADI6, PAF1, PAIP1, PAK1, PAK2, PAK3, PAK4, PAK5, PAK6,
PALB2, PAM16, PAN2, PAN3, PAPOLA, PAPOLB, PAPOLG, PAPPA, PAPPA2, PARK7, PARN, PARP1, PARP10, PARP14, PARP15, PARP16, PARP2, PARP3, PARP4, PARP9, PARPBP, PARS2, PASK, PATL1, PATZ1,
PAWR, PAX1, PAX2, PAX3, PAX4, PAX5, PAX6, PAX7, PAX8, PAX9, PAXBP1, PAXIP1, PAXX, PBK, PBRM1, PBX1, PBX2, PBX3, PBX4, PCBD1, PCBP1, PCBP2, PCBP3, PCDH12, PCF11,
PCGF1, PCGF2, PCGF3, PCGF5, PCGF6, PCK1, PCLAF, PCMT1, PCMTD1, PCMTD2, PCNA, PCNP, PCSK1, PCSK2, PCSK5, PCSK6, PCSK9, PCYOX1, PCYOX1L, PDCD11, PDCD7, PDCL, PDCL3, PDE12, PDF,
PDGFB, PDGFRA, PDGFRB, PDIA2, PDIA3, PDIA4, PDIA5, PDIA6, PDIK1L, PDILT, PDK1, PDK2, PDK3, PDK4, PDP1, PDP2, PDPK1, PDRG1, PDX1, PDXP, PDZD4, PDZRN3, PDZRN4, PEAK1, PEG3,
PELI1, PELI2, PELI3, PELO, PELP1, PER1, PER2, PER3, PERM1, PES1, PEX19, PFDN1, PFDN2, PFDN4, PFDN5, PFDN6, PGAP1, PGAP2, PGAP3, PGGT1B, PGM1, PGM2, PGM2L1, PGM3, PGM5,
PGP, PGR, PHAX, PHB1, PHB2, PHC1, PHETA1, PHETA2, PHEX, PHF1, PHF10, PHF11, PHF12, PHF13, PHF19, PHF2, PHF20, PHF21A, PHF3, PHF5A, PHF6, PHF8, PHKA1, PHKA2, PHKB,
PHKG1, PHKG2, PHLDA1, PHLPP2, PHOX2A, PHOX2B, PHPT1, PHRF1, PHTF1, PHTF2, PIAS1, PIAS2, PIAS3, PIAS4, PICALM, PICK1, PIF1, PIGA, PIGB, PIGC, PIGF, PIGG, PIGH, PIGK, PIGL,
PIGM, PIGN, PIGO, PIGP, PIGQ, PIGS, PIGT, PIGU, PIGV, PIGW, PIGX, PIGY, PIGZ, PIK3C3, PIK3CA, PIK3CD, PIK3CG, PIK3R1, PIK3R4, PIKFYVE, PIM1, PIM2, PIM3, PIN1, PIN4,
PINK1, PINX1, PIR, PITX1, PITX2, PITX3, PIWIL1, PIWIL2, PIWIL4, PJA1, PJA2, PKD1, PKDCC, PKMYT1, PKN1, PKN2, PKN3, PKNOX1, PLA2G7, PLAG1, PLAGL1, PLAGL2, PLAT, PLAUR, PLD2,
PLD6, PLG, PLK1, PLK2, PLK3, PLK4, PLK5, PLOD1, PLOD2, PLOD3, PLPP1, PLRG1, PML, PMM1, PMM2, PMPCA, PMPCB, PMS1, PMS2, PNCK, PNKP, PNN, PNPT1, PNRC1, PNRC2,
POC1B-GALNT4, POFUT1, POFUT2, POFUT3, POFUT4, POGLUT1, POLA1, POLA2, POLB, POLD1, POLD2, POLD3, POLD4, POLE, POLE2, POLE3, POLE4, POLG, POLG2, POLH, POLI, POLK, POLL, POLM, POLN,
POLQ, POLR1A, POLR1B, POLR1C, POLR1D, POLR1E, POLR1F, POLR1G, POLR1H, POLR2A, POLR2B, POLR2C, POLR2D, POLR2E, POLR2F, POLR2G, POLR2H, POLR2I, POLR2J, POLR2K, POLR2L, POLR2M, POLR3A, POLR3B, POLR3C,
POLR3D, POLR3F, POLR3G, POLR3GL, POLR3H, POLR3K, POLRMT, POM121, POMC, POMGNT1, POMGNT2, POMK, POMT1, POMT2, POP1, POP4, POP5, POP7, POR, PORCN, POT1, POU1F1, POU2AF1, POU2F1, POU2F2,
POU2F3, POU3F1, POU3F2, POU3F3, POU3F4, POU4F1, POU4F2, POU5F1, POU5F1B, POU5F2, POU6F1, POU6F2, PPA1, PPA2, PPARA, PPARD, PPARG, PPARGC1A, PPARGC1B, PPEF1, PPEF2, PPIA, PPIAL4A, PPIAL4D, PPIB,
PPIC, PPID, PPIE, PPIF, PPIG, PPIH, PPIL1, PPIL2, PPIL3, PPIL4, PPIL6, PPM1A, PPM1B, PPM1D, PPM1E, PPM1F, PPM1G, PPM1J, PPM1K, PPM1L, PPM1M, PPME1, PPP1CA, PPP1CB, PPP1CC,
PPP1R10, PPP1R12A, PPP1R13L, PPP1R1A, PPP1R1B, PPP1R2, PPP1R3A, PPP1R3B, PPP1R3C, PPP1R3D, PPP1R3E, PPP1R8, PPP1R9B, PPP2CA, PPP2CB, PPP2R1A, PPP2R2A, PPP2R3A, PPP2R5B, PPP2R5C, PPP3CA, PPP3CB, PPP4R1, PPP4R2, PPP4R3A,
PPP4R3B, PPP5C, PPP6C, PPRC1, PPT1, PPWD1, PQBP1, PRAG1, PRAME, PRDM1, PRDM10, PRDM12, PRDM13, PRDM14, PRDM15, PRDM16, PRDM2, PRDM4, PRDM5, PRDM6, PRDM7, PRDM8, PRDM9, PRDX3, PRDX4,
PREB, PRIM1, PRIM2, PRIMPOL, PRKAA1, PRKAA2, PRKAB1, PRKAB2, PRKACA, PRKACB, PRKACG, PRKAG1, PRKAG2, PRKAG3, PRKAR1B, PRKCA, PRKCB, PRKCD, PRKCE, PRKCG, PRKCH, PRKCI, PRKCQ, PRKCSH, PRKCZ,
PRKD1, PRKD2, PRKD3, PRKDC, PRKG1, PRKG2, PRKN, PRKRA, PRKX, PRLR, PRM1, PRM2, PRMT1, PRMT2, PRMT3, PRMT5, PRMT6, PRMT7, PRMT8, PRMT9, PROC, PRORP, PROS1, PROX1, PROX2,
PROZ, PRP4K, PRPF18, PRPF19, PRPF3, PRPF31, PRPF38A, PRPF38B, PRPF39, PRPF4, PRPF40A, PRPF40B, PRPF6, PRPF8, PRR13, PSEN1, PSEN2, PSENEN, PSIP1, PSKH1, PSKH2, PSMA1, PSMA2, PSMA3, PSMA4,
PSMA5, PSMA6, PSMA7, PSMA8, PSMB1, PSMB10, PSMB11, PSMB2, PSMB3, PSMB4, PSMB5, PSMB6, PSMB7, PSMB8, PSMB9, PSMC1, PSMC2, PSMC3, PSMC3IP, PSMC4, PSMC5, PSMC6, PSMD1, PSMD10, PSMD11,
PSMD12, PSMD13, PSMD14, PSMD2, PSMD3, PSMD4, PSMD5, PSMD6, PSMD7, PSMD8, PSMD9, PSME1, PSME2, PSME3, PSME4, PSMF1, PSPC1, PSTK, PTAR1, PTBP1, PTBP3, PTCD1, PTCD2, PTCD3, PTEN,
PTF1A, PTGER3, PTGES3, PTH, PTK2, PTK2B, PTK6, PTK7, PTMA, PTMS, PTOV1, PTP4A1, PTP4A2, PTP4A3, PTPA, PTPDC1, PTPMT1, PTPN1, PTPN11, PTPN12, PTPN13, PTPN14, PTPN18, PTPN2, PTPN20,
PTPN21, PTPN22, PTPN23, PTPN3, PTPN4, PTPN5, PTPN6, PTPN7, PTPN9, PTPRA, PTPRB, PTPRC, PTPRD, PTPRE, PTPRF, PTPRG, PTPRJ, PTPRK, PTPRM, PTPRN, PTPRN2, PTPRO, PTPRR, PTPRS, PTPRT,
PTPRU, PTPRZ1, PTRH1, PTTG1, PUF60, PURA, PURB, PUS1, PUS10, PUS3, PUS7, PUS7L, PUSL1, PWP1, PXK, PXN, PXYLP1, PYGB, PYGL, PYGM, PYM1, PYURF, QARS, QKI, QPCT,
QPCTL, QRSL1, QSOX1, QTRT1, QTRT2, RAB11B, RAB12, RAB27A, RAB31, RAB3B, RAB3D, RAB40A, RAB40AL, RAB40B, RAB40C, RAB5A, RAB6A, RAB7A, RABGEF1, RABGGTA, RABGGTB, RAD1, RAD17, RAD18, RAD21,
RAD21L1, RAD23A, RAD23B, RAD50, RAD51, RAD51AP1, RAD51B, RAD51C, RAD51D, RAD52, RAD54B, RAD54L, RAD9A, RAD9B, RAE1, RAF1, RAG1, RAG2, RALY, RAMAC, RAMP1, RAMP2, RAMP3, RAN, RANBP2,
RARA, RARB, RARG, RARS1, RARS2, RASL11A, RAX, RAX2, RB1, RB1CC1, RBBP4, RBBP5, RBBP6, RBBP7, RBBP8, RBCK1, RBFA, RBFOX1, RBFOX2, RBFOX3, RBL1, RBL2, RBM10, RBM11, RBM15B,
RBM17, RBM20, RBM22, RBM23, RBM25, RBM26, RBM27, RBM28, RBM3, RBM38, RBM39, RBM4, RBM4B, RBM5, RBM6, RBM8A, RBMS1, RBMS2, RBMX, RBMY1A1, RBMY1B, RBMY1D, RBMY1E, RBPJ, RBPJL,
RBPMS, RBX1, RC3H1, RC3H2, RCBTB1, RCHY1, RCL1, RCOR1, RCOR2, RCOR3, RDM1, REC114, REC8, RECQL, RECQL4, RECQL5, REL, RELA, RELB, RELN, REN, REP15, REPIN1, RERE, REST,
RET, REV1, REV3L, REXO2, RFC1, RFC2, RFC3, RFC4, RFC5, RFFL, RFT1, RFWD3, RFX1, RFX2, RFX3, RFX4, RFX5, RFX6, RFX8, RFXANK, RGR, RGS12, RHBDD1, RHNO1, RHO,
RHOXF1, RIC3, RICTOR, RIMKLA, RIMKLB, RING1, RIOK1, RIOK2, RIOK3, RIOX1, RIOX2, RIPK1, RIPK2, RIPK3, RIPPLY1, RIPPLY3, RLF, RLIM, RMI1, RMI2, RMND1, RNASE1, RNASE2, RNASE3, RNASE4,
RNASE6, RNASE7, RNASE8, RNASEH1, RNASEH2A, RNASEH2B, RNASEH2C, RNASEK, RNASEL, RNASET2, RNF10, RNF103, RNF11, RNF111, RNF114, RNF115, RNF121, RNF123, RNF125, RNF126, RNF128, RNF13, RNF130, RNF133, RNF135,
RNF138, RNF139, RNF14, RNF141, RNF144A, RNF144B, RNF146, RNF149, RNF151, RNF152, RNF167, RNF168, RNF169, RNF170, RNF175, RNF180, RNF181, RNF182, RNF185, RNF187, RNF19A, RNF19B, RNF2, RNF20, RNF208,
RNF212, RNF213, RNF216, RNF217, RNF220, RNF25, RNF31, RNF34, RNF38, RNF4, RNF40, RNF41, RNF43, RNF5, RNF6, RNF7, RNF8, RNGTT, RNH1, RNMT, RNPC3, RNPS1, RO60, ROCK1, ROCK2,
ROR1, ROR2, RORA, RORC, ROS1, RP2, RP9, RPA1, RPA2, RPA3, RPA4, RPAIN, RPAP1, RPAP2, RPF1, RPF2, RPL10, RPL10A, RPL10L, RPL11, RPL12, RPL13, RPL13A, RPL14, RPL15,
RPL18, RPL18A, RPL19, RPL21, RPL22, RPL22L1, RPL23, RPL23A, RPL24, RPL26, RPL26L1, RPL27, RPL27A, RPL28, RPL29, RPL3, RPL30, RPL31, RPL32, RPL34, RPL35, RPL35A, RPL36, RPL36A, RPL36AL,
RPL37, RPL37A, RPL38, RPL39, RPL39L, RPL3L, RPL4, RPL41, RPL5, RPL6, RPL7, RPL7A, RPL8, RPL9, RPLP0, RPLP1, RPLP2, RPN1, RPN2, RPP21, RPP25, RPP30, RPP38, RPP40, RPRD1A,
RPRD1B, RPS10, RPS11, RPS12, RPS13, RPS14, RPS15, RPS15A, RPS16, RPS17, RPS18, RPS19, RPS2, RPS20, RPS21, RPS23, RPS24, RPS25, RPS27, RPS27A, RPS27L, RPS28, RPS29, RPS3, RPS3A,
RPS4X, RPS4Y1, RPS4Y2, RPS5, RPS6, RPS6KA1, RPS6KA2, RPS6KA3, RPS6KA4, RPS6KA5, RPS6KA6, RPS6KB1, RPS6KB2, RPS6KC1, RPS6KL1, RPS7, RPS8, RPS9, RPSA, RPUSD1, RPUSD2, RPUSD3, RPUSD4, RRAGC, RRBP1,
RREB1, RRH, RRM1, RRM2, RRM2B, RRN3, RRP1, RRP1B, RRP36, RRP7A, RRP8, RRP9, RSF1, RSRC1, RTCA, RTCB, RTEL1, RTF1, RTRAF, RUNX1, RUNX1T1, RUNX2, RUNX3, RUSC1, RUVBL1,
RUVBL2, RXRA, RXRB, RXRG, RXYLT1, RYBP, RYK, SACS, SAE1, SAFB, SAFB2, SALL1, SALL2, SALL3, SALL4, SAMD4B, SAMM50, SAMTOR, SAP130, SAP18, SAP25, SAP30, SAP30BP, SAP30L, SAR1B,
SARNP, SARS1, SARS2, SART1, SART3, SASH1, SATB1, SATB2, SBDS, SBF1, SBK1, SBK2, SBK3, SBNO2, SCAF1, SCAF11, SCAF8, SCAI, SCAND1, SCAND3, SCMH1, SCML1, SCML2, SCML4, SCRT1,
SCRT2, SCX, SCYL1, SCYL2, SCYL3, SDF2, SDF2L1, SDHAF2, SEC11A, SEC11C, SEC13, SEC14L2, SEC23A, SEC24A, SEC24B, SEC24C, SEC24D, SEC31A, SEC61B, SEC61G, SECISBP2, SEH1L, SEL1L, SELENOF, SELENOS,
SELENOT, SEM1, SENP1, SENP2, SENP5, SENP6, SENP8, SEPHS1, SEPSECS, SERP1, SERPINE1, SERTAD1, SERTAD2, SERTAD3, SESN2, SET, SETD1A, SETD1B, SETD2, SETD3, SETD6, SETD7, SETDB1, SETDB2, SETMAR,
SETSIP, SETX, SF1, SF3A1, SF3A2, SF3A3, SF3B1, SF3B2, SF3B3, SF3B4, SF3B5, SF3B6, SFMBT1, SFPQ, SFR1, SFSWAP, SGF29, SGK1, SGK2, SGSH, SH3RF1, SH3RF2, SHARPIN, SHC1, SHOX,
SHPRH, SIAH1, SIAH2, SIAH3, SIK2, SIK3, SIL1, SIM1, SIM2, SIN3A, SIN3B, SIRT1, SIRT2, SIRT3, SIRT4, SIRT5, SIRT6, SIRT7, SIX1, SIX3, SIX4, SIX5, SKI, SKIC8, SKIL,
SKOR1, SKOR2, SKP1, SKP2, SLBP, SLC17A5, SLC25A33, SLC25A6, SLC2A4RG, SLC30A5, SLC30A6, SLC30A7, SLC30A8, SLC30A9, SLC34A1, SLC35A1, SLC35H1, SLC50A1, SLIRP, SLK, SLTM, SLU7, SLX4, SMAD1, SMAD2,
SMAD3, SMAD4, SMAD5, SMAD6, SMAD7, SMAD9, SMARCA1, SMARCA2, SMARCA4, SMARCA5, SMARCAD1, SMARCAL1, SMARCB1, SMARCC1, SMARCC2, SMARCD2, SMARCD3, SMC1A, SMC2, SMC3, SMC4, SMC5, SMC6, SMG1, SMG5,
SMG6, SMG7, SMG8, SMG9, SMNDC1, SMUG1, SMURF1, SMURF2, SMYD1, SMYD2, SMYD3, SNAI2, SNAI3, SNAPC1, SNAPC2, SNAPC3, SNAPC4, SNAPC5, SNCA, SND1, SNF8, SNIP1, SNRK, SNRNP200, SNRNP25,
SNRNP27, SNRNP35, SNRNP40, SNRNP48, SNRNP70, SNRPA, SNRPA1, SNRPB, SNRPB2, SNRPC, SNRPD1, SNRPD2, SNRPD3, SNRPE, SNRPF, SNRPG, SNRPN, SNU13, SNUPN, SNW1, SNX1, SNX25, SNX3, SOCS1, SOCS2,
SOCS3, SOCS4, SOCS5, SOCS6, SOCS7, SOHLH1, SON, SOX1, SOX10, SOX11, SOX12, SOX13, SOX14, SOX15, SOX17, SOX18, SOX2, SOX21, SOX3, SOX30, SOX4, SOX5, SOX6, SOX7, SOX8,
SOX9, SP1, SP100, SP110, SP2, SP3, SP4, SP5, SP6, SP7, SP8, SP9, SPACA3, SPATA18, SPATA22, SPATA24, SPCS1, SPCS2, SPCS3, SPDEF, SPEG, SPEN, SPHAR, SPHK1, SPI1,
SPIB, SPIC, SPIDR, SPIN1, SPO11, SPOCD1, SPOCK2, SPOCK3, SPON1, SPOP, SPOPL, SPRR1A, SPRR1B, SPRR3, SPRR4, SPRTN, SPSB1, SPSB2, SPSB3, SPSB4, SPTBN1, SPZ1, SQSTM1, SRA1, SRC,
SRCAP, SRD5A3, SREBF1, SREBF2, SREK1, SREK1IP1, SRF, SRFBP1, SRMS, SRP14, SRP19, SRP54, SRP68, SRP72, SRP9, SRPK1, SRPK2, SRPK3, SRPRA, SRPRB, SRRM1, SRRM2, SRRM4, SRRT, SRSF1,
SRSF10, SRSF11, SRSF2, SRSF3, SRSF4, SRSF5, SRSF6, SRSF7, SRSF8, SRSF9, SRY, SS18, SS18L1, SSB, SSBP1, SSBP3, SSH1, SSH2, SSH3, SSR1, SSR2, SSR3, SSR4, SSRP1, SSU72,
SSX1, SSX3, SSX5, SSX7, ST13, ST18, ST3GAL1, ST3GAL2, ST3GAL3, ST3GAL4, ST3GAL5, ST3GAL6, ST6GAL1, ST6GAL2, ST6GALNAC1, ST6GALNAC2, ST6GALNAC3, ST6GALNAC4, ST6GALNAC5, ST6GALNAC6, ST8SIA1, ST8SIA2, ST8SIA3, ST8SIA4, ST8SIA5,
ST8SIA6, STAMBP, STAT1, STAT2, STAT3, STAT4, STAT5A, STAT5B, STAT6, STK10, STK11, STK16, STK17A, STK17B, STK24, STK25, STK26, STK3, STK31, STK32A, STK32B, STK32C, STK33, STK35, STK36,
STK38, STK38L, STK39, STK4, STK40, STKLD1, STN1, STOML2, STRA13, STRA8, STRADA, STRADB, STS, STT3A, STT3B, STUB1, STX1A, STYK1, STYX, STYXL1, STYXL2, SUB1, SUDS3, SUGP1, SUGP2,
SULF1, SULF2, SUMF1, SUMF2, SUMO1, SUMO2, SUMO3, SUMO4, SUPT16H, SUPT3H, SUPT4H1, SUPT5H, SUPT6H, SUPT7L, SUPV3L1, SUV39H1, SUV39H2, SUZ12, SWAP70, SWI5, SWSAP1, SYCE3, SYCP1, SYF2, SYK,
SYMPK, SYNCRIP, SYVN1, TADA1, TADA2A, TADA2B, TADA3, TAF1, TAF10, TAF11, TAF12, TAF13, TAF1A, TAF1B, TAF1C, TAF1D, TAF1L, TAF2, TAF3, TAF4, TAF4B, TAF5, TAF5L, TAF6, TAF6L,
TAF7, TAF8, TAF9, TAF9B, TAL1, TAL2, TAOK1, TAOK2, TAOK3, TARBP1, TARBP2, TARDBP, TARS1, TARS2, TARS3, TATDN1, TATDN2, TATDN3, TBCA, TBCB, TBCC, TBCD, TBCE, TBCK, TBK1,
TBL1X, TBL1XR1, TBL1Y, TBL3, TBP, TBPL1, TBPL2, TBR1, TBX1, TBX10, TBX15, TBX18, TBX19, TBX2, TBX20, TBX21, TBX22, TBX3, TBX4, TBX5, TBX6, TBXT, TCEA1, TCEA2, TCEA3,
TCEAL1, TCEAL2, TCEAL3, TCEAL4, TCEAL5, TCEAL7, TCEAL8, TCEANC, TCEANC2, TCERG1, TCF12, TCF15, TCF19, TCF20, TCF21, TCF24, TCF25, TCF3, TCF4, TCF7, TCF7L1, TCF7L2, TCFL5, TCOF1, TCP1,
TCP10L, TDG, TDP1, TDP2, TDRD1, TDRD12, TDRD5, TDRD6, TDRD9, TDRKH, TEAD1, TEAD2, TEAD3, TEAD4, TEC, TEF, TEFM, TEK, TENM1, TENT2, TENT4A, TENT4B, TEP1, TERF1, TERF2,
TERF2IP, TERT, TESK1, TESK2, TET1, TET2, TET3, TEX11, TEX12, TEX14, TFAM, TFAP2A, TFAP2B, TFAP2C, TFAP2D, TFAP2E, TFAP4, TFB1M, TFB2M, TFCP2, TFCP2L1, TFDP1, TFDP2, TFDP3, TFE3,
TFEB, TFEC, TFIP11, TFPT, TGFB1, TGFB1I1, TGFB2, TGFBR1, TGFBR2, TGFBR3, TGIF1, TGIF2LX, TGIF2LY, TGM1, TGM2, TGM3, TGM4, TGM5, TGM6, TGM7, TGS1, THAP1, THAP11, THAP7, THAP9,
THBS1, THG1L, THOC1, THOC2, THOC3, THOC5, THOC6, THOC7, THRA, THRAP3, THRB, THRSP, TICRR, TIE1, TIMELESS, TIMM10, TIMM10B, TIMM13, TIMM17A, TIMM17B, TIMM21, TIMM22, TIMM23, TIMM44, TIMM50,
TIMM8A, TIMM8B, TIMM9, TINF2, TIPARP, TIPIN, TK1, TK2, TLE1, TLE2, TLE3, TLE4, TLE5, TLK1, TLK2, TLN1, TLR2, TLR3, TLR4, TLR7, TLR9, TLX2, TMEM115, TMEM129, TMEM165,
TMEM18, TMEM67, TMF1, TMX1, TMX3, TMX4, TNF, TNFAIP1, TNFAIP3, TNIK, TNIP1, TNIP2, TNK1, TNK2, TNKS, TNKS2, TNP1, TOM1L1, TOMM20, TOMM22, TOMM40, TOMM5, TOMM6, TOMM7, TOMM70,
TONSL, TOP1, TOP1MT, TOP2A, TOP2B, TOP3A, TOP3B, TOPBP1, TOPORS, TOR1A, TOR1B, TOR2A, TOR3A, TOR4A, TOX2, TOX3, TP53, TP53BP1, TP53INP1, TP53INP2, TP53RK, TP63, TP73, TPGS1, TPP1,
TPP2, TPR, TPRKB, TPST1, TPST2, TPTE, TPTE2, TRA2A, TRA2B, TRABD2A, TRABD2B, TRAF2, TRAF3, TRAF4, TRAF5, TRAF6, TRAF7, TRAIP, TRAK1, TRAK2, TRAM1, TRAP1, TRAPPC2, TRDMT1, TRERF1,
TREX1, TREX2, TRIB1, TRIB2, TRIB3, TRIM11, TRIM13, TRIM16, TRIM17, TRIM2, TRIM21, TRIM22, TRIM23, TRIM24, TRIM25, TRIM27, TRIM28, TRIM29, TRIM3, TRIM31, TRIM32, TRIM33, TRIM36, TRIM37, TRIM38,
TRIM39, TRIM4, TRIM40, TRIM41, TRIM5, TRIM56, TRIM58, TRIM62, TRIM63, TRIM68, TRIM69, TRIM71, TRIM8, TRIM9, TRIML1, TRIML2, TRIO, TRIOBP, TRIP11, TRIP12, TRIP13, TRIP4, TRIP6, TRIT1, TRMT1,
TRMT10A, TRMT10C, TRMT11, TRMT112, TRMT13, TRMT1L, TRMT2A, TRMT2B, TRMT44, TRMT5, TRMT6, TRMT61A, TRMT61B, TRMT9B, TRMU, TRNAU1AP, TRNP1, TRNT1, TRPC4AP, TRPM4, TRPM6, TRPM7, TRPS1, TRPT1, TRRAP,
TRUB1, TRUB2, TSC22D1, TSC22D4, TSEN15, TSEN2, TSEN34, TSEN54, TSFM, TSG101, TSHB, TSHZ1, TSHZ2, TSHZ3, TSLIG1, TSN, TSNAX, TSPAN17, TSPYL2, TSR2, TSR3, TSSK1B, TSSK2, TSSK3, TSSK4,
TSSK6, TTBK1, TTBK2, TTC1, TTC3, TTC5, TTC9B, TTF1, TTF2, TTK, TTL, TTLL1, TTLL10, TTLL11, TTLL12, TTLL2, TTLL3, TTLL4, TTLL5, TTLL6, TTLL7, TTLL9, TTN, TUBA1A, TUBA1B,
TUBA1C, TUBA4A, TUBB1, TUBB2A, TUBB2B, TUBB3, TUBB4A, TUBB4B, TUBB6, TUFM, TULP4, TUSC3, TUT1, TUT4, TUT7, TWIST1, TWIST2, TWNK, TXK, TXLNG, TXN, TXN2, TXNDC11, TXNDC2, TXNDC5,
TXNDC8, TXNIP, TXNL1, TXNL4A, TYK2, TYMP, TYRO3, TYW1, TYW1B, TYW2, TYW3, TYW5, U2AF1L4, U2AF2, U2SURP, UAP1, UBA1, UBA2, UBA3, UBA5, UBA52, UBA6, UBA7, UBAC1, UBAP1,
UBASH3B, UBB, UBC, UBD, UBE2A, UBE2B, UBE2C, UBE2D1, UBE2D2, UBE2D3, UBE2D4, UBE2E1, UBE2E2, UBE2E3, UBE2F, UBE2G1, UBE2G2, UBE2H, UBE2I, UBE2J1, UBE2J2, UBE2K, UBE2L3, UBE2L6, UBE2M,
UBE2N, UBE2NL, UBE2O, UBE2Q1, UBE2Q2, UBE2QL1, UBE2R2, UBE2S, UBE2T, UBE2U, UBE2V2, UBE2W, UBE2Z, UBE3A, UBE3B, UBE3C, UBE3D, UBE4A, UBE4B, UBL4A, UBL5, UBOX5, UBP1, UBR1, UBR2,
UBR3, UBR4, UBR5, UBR7, UBTF, UBXN1, UBXN11, UBXN2A, UBXN2B, UBXN8, UCHL1, UCHL3, UCHL5, UEVLD, UFC1, UFD1, UFL1, UFM1, UGGT1, UGGT2, UGP2, UHMK1, UHRF1, UHRF2, UIMC1,
ULK1, ULK2, ULK3, ULK4, UNC45A, UNC45B, UNCX, UNG, UNKL, UPF1, UPF2, UPF3A, UPF3B, URI1, URM1, USB1, USF1, USF2, USP1, USP10, USP11, USP12, USP13, USP14, USP15,
USP16, USP17L1, USP17L10, USP17L11, USP17L12, USP17L13, USP17L17, USP17L18, USP17L19, USP17L2, USP17L20, USP17L21, USP17L22, USP17L3, USP17L4, USP17L5, USP17L7, USP17L8, USP18, USP19, USP2, USP20, USP21, USP22, USP24,
USP25, USP26, USP27X, USP28, USP29, USP3, USP30, USP31, USP32, USP33, USP34, USP35, USP36, USP37, USP38, USP39, USP4, USP40, USP42, USP43, USP44, USP45, USP46, USP47, USP48,
USP49, USP5, USP50, USP51, USP53, USP54, USP6, USP7, USP8, USP9X, USP9Y, USPL1, UST, UTF1, UTP11, UTP14A, UTP14C, UTP15, UTP18, UTP20, UTP23, UTP25, UTP3, UTP4, UTP6,
UTY, UVRAG, UVSSA, UXT, VAMP2, VAPA, VARS1, VARS2, VAX1, VAX2, VBP1, VCP, VCPIP1, VCPKMT, VDR, VEGFB, VEZF1, VGLL1, VGLL2, VGLL3, VGLL4, VHL, VIPAS39, VIRMA, VKORC1,
VKORC1L1, VOPP1, VPS25, VPS28, VPS36, VPS37A, VPS4A, VPS4B, VPS72, VRK1, VRK2, VRK3, VRTN, VSX1, VSX2, WAC, WARS1, WARS2, WASL, WBP11, WBP4, WDHD1, WDR12, WDR3, WDR33,
WDR36, WDR4, WDR45, WDR45B, WDR46, WDR48, WDR5, WDR55, WDR74, WDR77, WDR82, WDR83, WDSUB1, WDTC1, WEE1, WEE2, WFS1, WHR1, WIPI1, WIPI2, WNK1, WNK2, WNK3, WNK4, WNT1,
WNT11, WNT4, WNT5A, WRN, WRNIP1, WSB1, WSB2, WT1, WTAP, WTIP, WWC1, WWP1, WWP2, WWTR1, XAB2, XBP1, XIAP, XPA, XPC, XRCC1, XRCC2, XRCC3, XRCC4, XRCC5, XRCC6,
XRN1, XRN2, XYLT1, XYLT2, YAF2, YAP1, YARS1, YARS2, YBEY, YBX1, YBX2, YBX3, YEATS2, YEATS4, YES1, YIF1A, YLPM1, YOD1, YTHDC2, YY1, YY1AP1, YY2, ZAP70, ZBED6, ZBTB1,
ZBTB10, ZBTB11, ZBTB12, ZBTB14, ZBTB16, ZBTB17, ZBTB18, ZBTB2, ZBTB20, ZBTB21, ZBTB22, ZBTB24, ZBTB25, ZBTB26, ZBTB3, ZBTB32, ZBTB33, ZBTB34, ZBTB35, ZBTB37, ZBTB38, ZBTB39, ZBTB4, ZBTB40, ZBTB41,
ZBTB42, ZBTB43, ZBTB44, ZBTB45, ZBTB46, ZBTB47, ZBTB48, ZBTB49, ZBTB5, ZBTB6, ZBTB7A, ZBTB7B, ZBTB8A, ZBTB8B, ZBTB9, ZC3H3, ZC3H8, ZC3HC1, ZCCHC12, ZCCHC8, ZCRB1, ZDHHC1, ZDHHC12, ZDHHC14, ZDHHC15,
ZDHHC16, ZDHHC17, ZDHHC18, ZDHHC2, ZDHHC20, ZDHHC21, ZDHHC22, ZDHHC23, ZDHHC3, ZDHHC5, ZDHHC6, ZDHHC7, ZDHHC8, ZDHHC9, ZEB1, ZEB2, ZER1, ZFAT, ZFC3H1, ZFHX2, ZFHX3, ZFHX4, ZFP1, ZFP14, ZFP2,
ZFP28, ZFP3, ZFP30, ZFP36, ZFP36L1, ZFP36L2, ZFP37, ZFP41, ZFP42, ZFP57, ZFP62, ZFP64, ZFP69, ZFP69B, ZFP82, ZFP90, ZFP91, ZFP92, ZFPM1, ZFPM2, ZFX, ZFY, ZFYVE26, ZGLP1, ZGPAT,
ZHX1, ZHX2, ZHX3, ZIC1, ZIC2, ZIC3, ZIK1, ZIM2, ZIM3, ZKSCAN1, ZKSCAN2, ZKSCAN3, ZKSCAN4, ZKSCAN5, ZKSCAN7, ZKSCAN8, ZMAT5, ZMIZ1, ZMIZ2, ZMPSTE24, ZMYM2, ZMYND11, ZMYND15, ZNF10, ZNF100,
ZNF101, ZNF107, ZNF112, ZNF114, ZNF117, ZNF12, ZNF121, ZNF124, ZNF132, ZNF133, ZNF134, ZNF135, ZNF136, ZNF138, ZNF14, ZNF140, ZNF141, ZNF142, ZNF143, ZNF148, ZNF154, ZNF155, ZNF157, ZNF16, ZNF160,
ZNF165, ZNF169, ZNF17, ZNF174, ZNF175, ZNF18, ZNF180, ZNF181, ZNF182, ZNF184, ZNF189, ZNF19, ZNF195, ZNF197, ZNF2, ZNF20, ZNF200, ZNF202, ZNF205, ZNF208, ZNF211, ZNF212, ZNF213, ZNF214, ZNF215,
ZNF217, ZNF219, ZNF22, ZNF221, ZNF222, ZNF223, ZNF224, ZNF225, ZNF226, ZNF227, ZNF229, ZNF23, ZNF230, ZNF232, ZNF233, ZNF234, ZNF235, ZNF236, ZNF239, ZNF24, ZNF248, ZNF25, ZNF250, ZNF251, ZNF253,
ZNF254, ZNF256, ZNF257, ZNF26, ZNF260, ZNF263, ZNF264, ZNF266, ZNF267, ZNF268, ZNF273, ZNF274, ZNF275, ZNF276, ZNF277, ZNF28, ZNF280A, ZNF280B, ZNF280C, ZNF280D, ZNF281, ZNF282, ZNF283, ZNF284, ZNF285,
ZNF286A, ZNF286B, ZNF287, ZNF292, ZNF296, ZNF3, ZNF30, ZNF300, ZNF302, ZNF304, ZNF311, ZNF316, ZNF317, ZNF318, ZNF319, ZNF32, ZNF320, ZNF322, ZNF324, ZNF324B, ZNF326, ZNF329, ZNF331, ZNF333, ZNF334,
ZNF335, ZNF337, ZNF33A, ZNF33B, ZNF34, ZNF341, ZNF343, ZNF345, ZNF347, ZNF35, ZNF350, ZNF354A, ZNF354B, ZNF354C, ZNF358, ZNF362, ZNF366, ZNF367, ZNF37A, ZNF382, ZNF383, ZNF384, ZNF385A, ZNF391, ZNF394,
ZNF395, ZNF396, ZNF397, ZNF398, ZNF404, ZNF407, ZNF408, ZNF41, ZNF410, ZNF414, ZNF415, ZNF416, ZNF417, ZNF418, ZNF419, ZNF420, ZNF423, ZNF425, ZNF426, ZNF429, ZNF43, ZNF430, ZNF431, ZNF432, ZNF433,
ZNF436, ZNF438, ZNF439, ZNF44, ZNF440, ZNF441, ZNF442, ZNF443, ZNF444, ZNF445, ZNF446, ZNF449, ZNF45, ZNF451, ZNF454, ZNF460, ZNF461, ZNF462, ZNF467, ZNF468, ZNF469, ZNF470, ZNF471, ZNF473, ZNF479,
ZNF48, ZNF480, ZNF483, ZNF484, ZNF485, ZNF486, ZNF488, ZNF490, ZNF491, ZNF492, ZNF493, ZNF496, ZNF497, ZNF500, ZNF501, ZNF502, ZNF503, ZNF506, ZNF507, ZNF510, ZNF511, ZNF512, ZNF512B, ZNF513, ZNF514,
ZNF516, ZNF517, ZNF518A, ZNF518B, ZNF519, ZNF521, ZNF524, ZNF526, ZNF527, ZNF528, ZNF529, ZNF530, ZNF532, ZNF534, ZNF536, ZNF540, ZNF541, ZNF543, ZNF544, ZNF546, ZNF547, ZNF548, ZNF549, ZNF550, ZNF551,
ZNF552, ZNF554, ZNF555, ZNF556, ZNF557, ZNF558, ZNF559, ZNF560, ZNF561, ZNF562, ZNF563, ZNF564, ZNF565, ZNF566, ZNF567, ZNF568, ZNF569, ZNF57, ZNF570, ZNF571, ZNF572, ZNF573, ZNF574, ZNF575, ZNF576,
ZNF577, ZNF578, ZNF579, ZNF580, ZNF581, ZNF582, ZNF583, ZNF584, ZNF585A, ZNF585B, ZNF586, ZNF587, ZNF592, ZNF593, ZNF594, ZNF596, ZNF597, ZNF599, ZNF600, ZNF605, ZNF606, ZNF607, ZNF610, ZNF611, ZNF613,
ZNF614, ZNF615, ZNF616, ZNF618, ZNF619, ZNF620, ZNF621, ZNF623, ZNF624, ZNF625, ZNF626, ZNF627, ZNF628, ZNF629, ZNF630, ZNF638, ZNF639, ZNF641, ZNF644, ZNF646, ZNF648, ZNF649, ZNF652, ZNF653, ZNF654,
ZNF655, ZNF658, ZNF660, ZNF662, ZNF664, ZNF665, ZNF667, ZNF668, ZNF669, ZNF670, ZNF671, ZNF672, ZNF674, ZNF675, ZNF676, ZNF677, ZNF679, ZNF680, ZNF681, ZNF682, ZNF683, ZNF684, ZNF687, ZNF688, ZNF689,
ZNF69, ZNF692, ZNF696, ZNF697, ZNF699, ZNF7, ZNF70, ZNF700, ZNF701, ZNF703, ZNF705A, ZNF705D, ZNF705G, ZNF707, ZNF708, ZNF709, ZNF71, ZNF710, ZNF711, ZNF713, ZNF714, ZNF716, ZNF718, ZNF721, ZNF726,
ZNF727, ZNF729, ZNF730, ZNF732, ZNF735, ZNF736, ZNF737, ZNF74, ZNF740, ZNF746, ZNF749, ZNF750, ZNF75A, ZNF75D, ZNF76, ZNF761, ZNF763, ZNF764, ZNF765, ZNF766, ZNF768, ZNF77, ZNF770, ZNF771, ZNF772,
ZNF773, ZNF774, ZNF775, ZNF776, ZNF777, ZNF778, ZNF780A, ZNF780B, ZNF781, ZNF782, ZNF784, ZNF785, ZNF786, ZNF787, ZNF789, ZNF79, ZNF790, ZNF791, ZNF792, ZNF793, ZNF799, ZNF8, ZNF80, ZNF800, ZNF805,
ZNF808, ZNF81, ZNF812P, ZNF813, ZNF816, ZNF821, ZNF823, ZNF827, ZNF829, ZNF83, ZNF830, ZNF835, ZNF836, ZNF837, ZNF84, ZNF841, ZNF844, ZNF845, ZNF846, ZNF85, ZNF850, ZNF860, ZNF862, ZNF865, ZNF875,
ZNF878, ZNF879, ZNF883, ZNF891, ZNF90, ZNF91, ZNF92, ZNF93, ZNF98, ZNF99, ZNRF1, ZNRF2, ZNRF3, ZPR1, ZRANB1, ZRANB2, ZRANB3, ZRSR2, ZSCAN1, ZSCAN10, ZSCAN16, ZSCAN18, ZSCAN2, ZSCAN20, ZSCAN21,
ZSCAN22, ZSCAN23, ZSCAN25, ZSCAN26, ZSCAN29, ZSCAN30, ZSCAN31, ZSCAN32, ZSCAN4, ZSCAN5A, ZSCAN5B, ZSCAN9, ZSWIM2, ZSWIM7, ZSWIM9, ZXDA, ZXDB, ZXDC, ZZZ3
